TRAZODONE
Homo sapiens, DGIdb

Targets (14):
- HRH1 (histamine receptor H1): TEND
- HTR1A (5-hydroxytryptamine receptor 1A): TEND, TTD, TdgClinicalTrial
- HSD17B10 (hydroxysteroid 17-beta dehydrogenase 10): DTC
- ADRA1B (adrenoceptor alpha 1B): TEND
- DRD1 (dopamine receptor D1): DTC
- HTR2A (5-hydroxytryptamine receptor 2A): inhibitor; ChEMBL, GuideToPharmacology, TEND, TdgClinicalTrial
- ADRA1A (adrenoceptor alpha 1A): TEND
- KCNH2 (potassium voltage-gated channel subfamily H member 2): DTC
- ADRA2A (adrenoceptor alpha 2A): TEND
- HTR2C (5-hydroxytryptamine receptor 2C): inhibitor; ChEMBL, GuideToPharmacology, TdgClinicalTrial
- SLC6A2 (solute carrier family 6 member 2): TEND
- SLC6A4 (solute carrier family 6 member 4): inhibitor; ChEMBL, TEND, TTD, TdgClinicalTrial
- HTR2B (5-hydroxytryptamine receptor 2B): inhibitor; GuideToPharmacology
- KAT2A (lysine acetyltransferase 2A): DTC
